cell shape: abnormal
Nakaseomyces glabratus CBS 138, Candida Genome Database phenotype annotations

The shape of the cell.

Genes whose perturbation gives this phenotype (9):
- GIN4 (protein kinase GIN4): null, haploid, large-scale survey, pseudohyphal-like elongated cells PMID:24945925
- CHS3 (chitin synthase CHS3): null, haploid, large-scale survey, round cells PMID:24945925
- TOS6 (Tos6p): null, haploid, large-scale survey, round cells PMID:24945925
- SNF2 (SWI/SNF catalytic subunit SNF2): null, haploid, classical genetics, elongated cell morphology PMID:38632999
- CWH41 (mannosyl-oligosaccharide glucosidase): null, haploid, large-scale survey, round cells PMID:24945925
- BNI4 (Bni4p): null, haploid, large-scale survey, round cells PMID:24945925
- DSE2 (Dse2p): null, haploid, large-scale survey, round cells PMID:24945925
- KRE5 (Kre5p): repressible, haploid, classical genetics, under repressive conditions PMID:27548283
- ACE2 (DNA-binding transcription factor ACE2): null, haploid, large-scale survey, round cells PMID:24945925
